GO term: nucleus (part 2 of 6)
Species: Schizosaccharomyces pombe
Database: Gene Ontology annotations
Description: A membrane-bounded organelle of eukaryotic cells in which chromosomes are housed and replicated. In most cells, the nucleus contains all of the cell's chromosomes except the organellar chromosomes, and is the site of RNA synthesis and processing. In some species, or in specialized cell types, RNA metabolism or DNA replication may be absent.
Identifier: GO:0005634
Synonyms: cell nucleus
Parent terms: is a intracellular membrane-bounded organelle
Child terms with annotated genes: nuclear envelope (175); nuclear microtubule (1); nuclear lumen (689); nuclear inclusion body (22); nucleus leading edge (8); mitotic nuclear bridge (9); nuclear protein-containing complex (739); ascospore-type prospore nucleus (2)
Aspect: cellular component
Evidence codes: EXP inferred from experiment; HDA high-throughput direct assay; IBA biological aspect of ancestor; IC inferred by curator; IDA direct assay; IEA electronic annotation; IGI genetic interaction; IMP mutant phenotype; IPI physical interaction; ISM sequence model; ISO sequence orthology; ISS sequence or structural similarity; NAS non-traceable author statement; TAS traceable author statement

Genes annotated directly, continued:
- dys1 (eIF-5A-deoxyhypusine synthase): is active in, HDA PMID:16823372
- eaf6: is active in, HDA PMID:16823372 | located in, IEA
- eaf7: is active in, HDA PMID:10759889; HDA PMID:16823372 | located in, IEA
- eap1: is active in, HDA PMID:16823372 | located in, IEA
- ebp1: is active in, HDA PMID:16823372
- ebp2: is active in, HDA PMID:16823372
- ecl1: is active in, IDA PMID:18422613; IDA (existence overlaps cellular response to sulfur starvation) PMID:28388826; IDA PMID:39910760 | located in, IEA
- ecl2: is active in, IDA PMID:19352039 | located in, IEA
- ecm29: is active in, HDA PMID:16823372; IBA | located in, IEA
- ect1: is active in, HDA PMID:16823372
- edc1: is active in, HDA PMID:16823372
- efg1: is active in, HDA PMID:16823372
- efm2: located in, EXP PMID:16823372; IEA
- efm4: located in, EXP PMID:16823372; IEA
- egt1: is active in, HDA PMID:16823372 | located in, IEA
- egt2: is active in, HDA PMID:16823372 | located in, EXP PMID:24828577; IEA
- ekc1: is active in, HDA PMID:16823372; IBA | located in, IEA
- eki1: is active in, HDA PMID:16823372 | located in, IEA
- elc1: is active in, HDA PMID:16823372 | located in, ISS; IEA
- elg1: is active in, HDA PMID:16823372; IBA | located in, IEA
- ell1: is active in, HDA PMID:16823372; HDA (existence overlaps mitotic cell cycle phase) PMID:22146723; IDA PMID:29043956 | located in, IEA
- elo1: is active in, HDA PMID:16823372
- elp2: is active in, HDA PMID:16823372 | located in, IEA
- elp4: is active in, HDA PMID:16823372 | located in, IEA
- elp5: is active in, HDA PMID:16823372; IBA | located in, IEA
- elp6: is active in, HDA PMID:16823372 | located in, IEA
- ely5: is active in, HDA PMID:16823372 | located in, IEA
- eme1: is active in, IC PMID:11719193 | located in, IEA
- eno101: is active in, HDA PMID:16823372
- enp1: is active in, HDA PMID:16823372
- enp2: is active in, HDA PMID:16823372 | located in, IEA
- epe1: is active in, IDA PMID:12773576; IBA | located in, IEA
- epl1: is active in, HDA PMID:16823372 | located in, IEA
- erb1: is active in, HDA PMID:16823372 | located in, IEA
- erg12: is active in, HDA PMID:16823372 | located in, IEA
- erg6: is active in, HDA PMID:16823372 | located in, IEA
- erg8: located in, EXP PMID:16823372; IEA
- erh1: is active in, IDA (existence overlaps single-celled organism vegetative growth phase) PMID:26942678 | located in, EXP PMID:23145069; IEA
- ers1: is active in, HDA PMID:16823372
- esc1: is active in, HDA PMID:16823372 | located in, IEA
- esf1: is active in, HDA PMID:16823372 | located in, IEA
- esf2: is active in, HDA PMID:16823372
- eso1: is active in, HDA PMID:16823372; IBA | located in, IEA
- ess1: is active in, HDA PMID:16823372
- est1: is active in, HDA PMID:16823372 | located in, IEA
- eta2: is active in, HDA PMID:16823372; IBA | located in, IEA
- exg3: is active in, HDA PMID:16823372
- exo1: is active in, HDA PMID:16823372; IBA | located in, IEA
- exo5: is active in, HDA PMID:16823372; EXP PMID:31563844; IDA PMID:31563844; IBA | located in, IEA
- exo70: is active in, HDA PMID:16823372
- faf1: is active in, HDA PMID:16823372
- fah2: is active in, HDA PMID:16823372 | located in, IEA
- fal1: is active in, HDA PMID:16823372 | located in, IEA
- fan1: is active in, HDA PMID:16823372; IBA | located in, IEA
- fap1: is active in, HDA PMID:16823372 | located in, IEA
- fap2 (L-saccharopine oxidase): is active in, HDA PMID:16823372 | located in, IEA
- fap7 (nucleoside-triphosphatase): is active in, HDA PMID:16823372; IBA | located in, IEA
- fba1: is active in, HDA PMID:16823372
- fbh1: is active in, IDA PMID:16135799; IBA | located in, IEA
- fbp1: is active in, HDA PMID:16823372
- fcf2: is active in, HDA PMID:16823372
- fcp1: is active in, IPI with rpb4 PMID:11839823; HDA PMID:16823372; IDA PMID:17502918 | located in, IEA
- fep1: is active in, IDA (existence overlaps cellular response to iron ion starvation) PMID:15866870; IDA (existence overlaps cellular response to iron ion) PMID:15866870; HDA PMID:16823372; IDA PMID:21531205; 4 more | located in, IEA
- fes1: is active in, HDA PMID:16823372 | located in, IEA
- fet5: is active in, HDA PMID:16823372 | located in, IEA
- fft1: is active in, HDA PMID:16823372; IBA | located in, IEA
- fft2: is active in, HDA PMID:16823372; IBA | located in, EXP PMID:26902262; EXP PMID:28218250; IEA
- fft3: is active in, HDA PMID:16823372; IDA PMID:18422602; IBA | located in, EXP PMID:26902262; EXP PMID:28218250; EXP PMID:31575705; IEA
- fhl1: is active in, HDA PMID:16823372; IDA PMID:38051102; IBA | located in, IEA
- fib1: is active in, HDA PMID:16823372
- fic1 (contractile ring-membrane anchor Fic1): is active in, HDA PMID:16823372; IDA (existence overlaps mitotic interphase) PMID:19139265 | located in, IEA
- fil1: is active in, HDA PMID:16823372; IBA | located in, IEA
- fin1: is active in, HDA PMID:16823372; IBA
- fkh1: is active in, HDA PMID:16823372 | located in, IEA
- fkh2: is active in, IDA PMID:15302827; HDA PMID:16823372; IBA | located in, IEA
- fmd1: is active in, HDA PMID:16823372
- fmd3: is active in, HDA PMID:16823372
- fml1 (ATP-dependent 3' to 5' DNA helicase): is active in, HDA PMID:16823372
- fml2: is active in, HDA PMID:16823372
- fol2: is active in, HDA PMID:16823372
- fps1: is active in, HDA PMID:16823372 | located in, IEA
- fra1: is active in, HDA PMID:16823372
- fra2: is active in, IDA (existence overlaps cellular response to iron ion starvation) PMID:24897379; IDA (existence overlaps cellular response to iron ion) PMID:24897379; IDA PMID:25806539; IBA | located in, IEA
- frg1: is active in, HDA PMID:16823372
- frs1: is active in, HDA PMID:16823372 | located in, IEA
- fsh2: is active in, HDA PMID:16823372; IBA | located in, IEA
- fta1: located in, EXP PMID:16079914; IEA
- fta2: is active in, HDA PMID:16823372 | located in, IEA
- fta3: is active in, HDA PMID:16823372 | located in, IEA
- fta6: is active in, HDA PMID:16823372 | located in, IEA
- fta7 (kinetochore protein fta7): is active in, HDA PMID:16823372; IBA | located in, IEA
- fub1: is active in, HDA PMID:16823372 | located in, IEA
- fub2 (PI31 proteasome regulator family protein): is active in, HDA PMID:16823372 | located in, IEA
- fyu1 (UTP-glucose-1-phosphate uridylyltransferase): is active in, HDA PMID:16823372 | located in, IEA
- fzr3 (meiotic fizzy-related APC coactivator Fzr3): is active in, HDA PMID:16823372 | located in, IEA
- gaf1: is active in, IDA (existence overlaps cellular response to nitrogen starvation) PMID:26152587; IDA (existence overlaps cellular response to nitrogen starvation) PMID:27227887; IBA | located in, IEA
- gal7: is active in, HDA PMID:16823372
- gap1: is active in, HDA PMID:16823372; IDA PMID:24147005
- gar1: is active in, HDA PMID:16823372
- gcn5: is active in, HDA PMID:16823372 | located in, ISS; IEA
- gcs1: is active in, HDA PMID:16823372
- gem8: is active in, HDA PMID:16823372 | located in, IEA
- get3: is active in, HDA PMID:16823372 | located in, IEA
- get4: is active in, HDA PMID:16823372
- gfh1: is active in, HDA PMID:16823372
- gga21: is active in, HDA PMID:16823372
- ggg1: is active in, HDA PMID:16823372 | located in, IEA
- gid1: is active in, ISO | located in, ISS; IEA
- gid2: is active in, HDA PMID:16823372; IBA | located in, IEA
- gid5 (protein Gid5): is active in, HDA PMID:16823372 | located in, IEA
- gid7: is active in, HDA PMID:16823372 | located in, IEA
- gid8 (ubiquitin ligase complex subunit protein): is active in, HDA PMID:16823372; IBA | located in, ISS; IEA
- gid9: is active in, HDA PMID:16823372; IBA | located in, IEA
- gih35: is active in, HDA PMID:16823372 | located in, IEA
- gir2: is active in, HDA PMID:16823372 | located in, IEA
- git1: is active in, HDA PMID:16823372 | located in, IEA
- git5: is active in, HDA PMID:16823372 | located in, IEA
- git7: is active in, IDA PMID:12456004
- glc8: is active in, HDA PMID:16823372
- gle1: is active in, IDA PMID:18758733
- glm2: is active in, HDA PMID:16823372 | located in, IEA
- glo1 (glyoxalase I glo1): is active in, HDA PMID:16823372
- glo2: is active in, HDA PMID:16823372 | located in, IEA
- gmf1: is active in, HDA PMID:16823372 | located in, IEA
- gna1: is active in, HDA PMID:16823372
- gor1: is active in, HDA PMID:16823372
- gpa2: is active in, HDA PMID:16823372
- gpd1: is active in, HDA PMID:16823372; IBA
- gpl1: is active in, HDA PMID:16823372; IBA | located in, IEA
- gpm1: is active in, HDA PMID:16823372
- gpn2: is active in, HDA PMID:16823372 | located in, IEA
- gpp74: is active in, HDA PMID:16823372
- gpx1: is active in, HDA PMID:16823372
- grc3: is active in, HDA PMID:10759889; HDA PMID:16823372; IBA | located in, EXP PMID:21385875; IEA
- grh1: is active in, HDA PMID:16823372
- grn1: is active in, HDA PMID:16823372
- grt1: is active in, HDA PMID:16823372 | located in, IEA
- grx1: is active in, HDA PMID:16823372; IBA
- grx2: is active in, IDA PMID:15865206; IBA
- grx4: is active in, IDA PMID:15796926; HDA PMID:16823372; IDA PMID:21531205; IDA (existence overlaps cellular response to iron ion starvation) PMID:24897379; 3 more | located in, IEA
- gsf1: is active in, HDA PMID:16823372; IDA PMID:23236291; IDA PMID:23311928; IBA | located in, IEA
- gsk3: is active in, HDA PMID:16823372; IBA | located in, IEA
- gsk31 (serine/threonine protein kinase Gsk31): is active in, HDA PMID:16823372; IBA
- gst1 (glutathione S-transferase Gst1): is active in, IDA PMID:12063243; HDA PMID:16823372 | located in, IEA
- gst2: is active in, IDA PMID:12063243; HDA PMID:16823372 | located in, IEA
- gst4: is active in, HDA PMID:16823372 | located in, IEA
- gtb1: is active in, IDA PMID:12402243; IBA
- gti1: is active in, HDA PMID:16823372; IBA
- gtr2: is active in, HDA PMID:16823372; IBA | located in, IEA
- gus1: is active in, HDA PMID:16823372 | located in, IEA
- gyp1: is active in, HDA PMID:16823372 | located in, IEA
- gyp10: is active in, HDA PMID:16823372
- gyp2: is active in, HDA PMID:16823372 | located in, IEA
- gyp7: is active in, HDA PMID:16823372 | located in, IEA
- ham1: is active in, HDA PMID:16823372; IBA | located in, IEA
- hap2: is active in, HDA PMID:16823372 | located in, IEA
- has1: is active in, HDA PMID:16823372
- hat1: is active in, HDA PMID:16823372 | located in, IEA
- hba1: is active in, HDA PMID:16823372; IDA PMID:8621569 | located in, IEA
- hca4: is active in, HDA PMID:16823372; IBA
- hcn1: is active in, HDA PMID:16823372
- hcs1: is active in, HDA PMID:16823372
- hdd1: is active in, HDA PMID:16823372 | located in, IEA
- hem12: is active in, HDA PMID:16823372 | located in, IEA
- hem14: is active in, HDA PMID:16823372
- hem2: is active in, HDA PMID:16823372
- hem4 (uroporphyrinogen-III synthase Ups): is active in, HDA PMID:16823372
- hfi1: is active in, HDA PMID:16823372 | located in, IEA
- hhf1: is active in, HDA PMID:16823372; IBA | located in, IEA
- hhf2: is active in, HDA PMID:16823372; IBA | located in, IEA
- hhf3: is active in, HDA PMID:16823372; IBA | located in, IEA
- hhp1: is active in, HDA PMID:16823372; IDA PMID:24055157; IBA | located in, IEA
- hhp2: is active in, IDA PMID:24055157; IBA | located in, IEA
- hht1: is active in, HDA PMID:16823372; EXP PMID:20929775; IBA | located in, IEA
- hht2: is active in, HDA PMID:16823372; EXP PMID:20929775; IBA | located in, IEA
- hht3: is active in, EXP PMID:20929775; IBA | located in, IEA
- hhy1: is active in, HDA PMID:16823372
- hif2: is active in, HDA PMID:16823372; IDA PMID:22347452 | located in, IEA
- hip1: is active in, IDA PMID:15121850; HDA PMID:16823372 | located in, IEA
- hip3: is active in, HDA PMID:16823372; IBA | located in, IEA
- hip4: is active in, HDA PMID:16823372 | located in, IEA
- hit1: is active in, HDA PMID:16823372; IBA
- hnt1: is active in, HDA PMID:16823372 | located in, IEA
- hnt3: is active in, HDA PMID:16823372; IBA | located in, IEA
- hom2: located in, EXP PMID:16823372; IEA
- hop1: located in, EXP PMID:15226405; EXP PMID:16532353; EXP PMID:31665745; EXP PMID:33825974; 1 more
- hos2: is active in, HDA PMID:16823372 | located in, EXP PMID:9781677; IEA
- hpm1: is active in, HDA PMID:16823372; IBA | located in, IEA
- hpz1: is active in, IDA (existence overlaps mitotic G1 phase) PMID:22970243; IDA (existence overlaps mitotic M phase) PMID:22970243 | located in, IEA
- hpz2: is active in, HDA PMID:16823372 | located in, IEA
- hrb1: is active in, HDA PMID:16823372; IBA | located in, IEA
- hrp1: is active in, IDA PMID:10756203; IBA | located in, EXP PMID:17510629; IEA
- hrp3: is active in, HDA PMID:16823372; IBA | located in, EXP PMID:12127990; EXP PMID:17510629; IEA
- hrq1: is active in, IDA PMID:22064477; IBA | located in, IEA
- hrr1: is active in, IDA PMID:15607976; HDA PMID:16823372 | located in, NAS PMID:15607976; IEA
- hse1: is active in, HDA PMID:16823372
- hsf1: is active in, HDA PMID:16823372; IDA (existence overlaps cellular response to heat) PMID:24768994; IBA | located in, IEA
- hsk1: is active in, IDA PMID:10409743; IDA PMID:11027263; HDA PMID:16823372; IBA | located in, IDA PMID:10409743; IDA PMID:11027263; IEA
- hsp104: is active in, HDA PMID:16823372; IDA PMID:25543137 | located in, IEA
- hsp16: is active in, IDA PMID:11452028; HDA PMID:16823372 | located in, IEA
- hsp3101: is active in, HDA PMID:16823372; IDA PMID:24758716 | located in, IEA
- hsp3102: is active in, HDA PMID:16823372 | located in, IEA
- hsp3105: is active in, HDA PMID:16823372 | located in, IEA
- hsp9: is active in, HDA PMID:16823372; IDA (existence overlaps cellular response to heat) PMID:22182414
- hsr1: is active in, HDA PMID:16823372; IBA | located in, IEA
- hst4: is active in, IDA PMID:10512858; HDA PMID:16823372; IBA
- hta1: is active in, EXP (existence overlaps mitotic S phase) PMID:20661445; IBA | located in, IEA
- hta2: is active in, HDA PMID:16823372; EXP (existence overlaps mitotic S phase) PMID:20661445; IBA | located in, IEA
- htb1: is active in, HDA PMID:16823372; IBA | located in, IEA
- htr12: is active in, HDA PMID:16823372; IBA
- hub1: is active in, IDA PMID:15569151; HDA PMID:16823372; IBA | located in, IEA
- hul5: is active in, HDA PMID:16823372 | located in, IEA
- hus1: is active in, HDA PMID:16823372
- hus5: is active in, HDA PMID:16823372; IDA PMID:8846774; IBA | located in, IEA
- ibp1: is active in, HDA PMID:16823372; IBA | located in, IEA
- idi1: is active in, HDA PMID:16823372 | located in, IEA
- idn1: is active in, HDA PMID:16823372
- iec1: is active in, HDA PMID:16823372; IBA | located in, IEA
- iec3: is active in, HDA PMID:16823372 | located in, IEA
- iec5: is active in, IDA PMID:33378674 | located in, IEA
- ies2: is active in, HDA PMID:16823372 | located in, IEA
- ies4 (Ino80 complex subunit Ies4): is active in, HDA PMID:16823372 | located in, IEA
- ifh1: is active in, IDA PMID:38051102
- ifs1: is active in, HDA PMID:16823372 | located in, IEA
- igo1: is active in, HDA PMID:16823372 | located in, IEA
- imp1: is active in, IDA PMID:12237855; IDA PMID:15116432; IDA PMID:15937127; HDA PMID:16823372; 1 more
- imp3: is active in, HDA PMID:16823372
- imp4: is active in, HDA PMID:16823372
- ini1: is active in, IDA PMID:14762117; HDA PMID:16823372 | located in, IEA
- inv2: is active in, HDA PMID:16823372 | located in, IEA
- ipa1: is active in, HDA PMID:16823372; IBA
- ipi1: is active in, HDA PMID:16823372; IBA | located in, ISS; IEA
- ipp1: is active in, HDA PMID:16823372
- irc20: is active in, HDA PMID:16823372 | located in, IEA
- irc6: is active in, HDA PMID:16823372
- irs4: is active in, HDA PMID:16823372
- isd11: is active in, HDA PMID:16823372
- isn1: is active in, HDA PMID:16823372
- isp7: is active in, HDA PMID:16823372
- iss1 (fip1-like pre-mRNA polyadenylation factor): is active in, HDA PMID:16823372 | located in, IEA
- iss9: is active in, HDA PMID:16823372; IBA | located in, IEA
- ist1: is active in, HDA PMID:16823372 | located in, IEA
- itt1: is active in, HDA PMID:16823372 | located in, IEA
- iws1: is active in, HDA PMID:16823372; IBA | located in, IEA
- jmj2: is active in, HDA PMID:16823372; IBA
- jmj3: is active in, HDA PMID:16823372; IBA | located in, IEA
- jmj4: is active in, HDA PMID:16823372 | located in, IEA
- kae1 (EKC/KEOPS complex N(6)-L-threonylcarbamoyladenine synthase subunit): is active in, HDA PMID:16823372 | located in, IEA
- kap104: is active in, HDA PMID:16823372; IBA
- kap111: is active in, HDA PMID:16823372 | located in, IEA
- kap113: is active in, HDA PMID:16823372 | located in, IEA
- kap114: is active in, IDA PMID:15116432; HDA PMID:16823372 | located in, IEA
- kap123: is active in, HDA PMID:16823372; IBA | located in, IEA
- kin17: is active in, HDA PMID:16823372; IBA
- klf1 (DNA-binding transcription factor, zf-fungal binuclear cluster type Klf1): is active in, HDA PMID:16823372 | located in, IEA
- klp2: is active in, IDA (existence overlaps mitotic M phase) PMID:11694582; IBA | located in, EXP PMID:16002618; EXP PMID:18256284; IEA
- klp5: is active in, IDA (existence overlaps mitotic M phase) PMID:18799626; IBA
- klp6: is active in, IDA (existence overlaps mitotic M phase) PMID:18799626; IBA | located in, IEA
- klp8: is active in, HDA PMID:16823372
- klp9: is active in, HDA PMID:16823372; IBA | located in, IEA
- kms2: is active in, HDA PMID:10759889
- knd1: is active in, HDA PMID:16823372; IBA | located in, IEA
- knk1 (AAA family ATPase): is active in, HDA PMID:16823372; IBA | located in, IEA
- kpa1: is active in, HDA PMID:16823372; IBA | located in, IEA
- kri1: is active in, HDA PMID:16823372
- kti12: is active in, HDA PMID:16823372 | located in, IEA
- laf2 (Clr6-associated factor 2 Laf2): is active in, HDA PMID:16823372; IBA | located in, IEA
- lam2: is active in, HDA PMID:16823372 | located in, IEA
- lap2: is active in, HDA PMID:16823372 | located in, IEA
- las1: is active in, HDA PMID:16823372; IBA | located in, IEA
- lcp1: is active in, HDA PMID:16823372; IBA | located in, IEA
- lcp5 (U3 snoRNP-associated protein Lcp5): is active in, HDA PMID:16823372 | located in, IEA
- lea1: is active in, HDA PMID:16823372 | located in, IEA
- leo1: is active in, HDA PMID:16823372 | located in, IEA
- lid2: is active in, HDA PMID:16823372; IDA PMID:18957202; IBA | located in, IEA
- lig4: is active in, IDA PMID:24847916 | located in, IDA PMID:24847916; IEA
- lin1: is active in, HDA PMID:16823372
- lkh1: is active in, HDA PMID:16823372; IDA PMID:20200159; IMP PMID:21745468; IBA
- los1: is active in, HDA PMID:16823372 | located in, IEA
- loz1: is active in, HDA PMID:16823372; IDA PMID:24003116 | located in, IEA
- lsc1: is active in, HDA PMID:16823372; IDA PMID:17502918; IBA | located in, IEA
- lsd1: located in, EXP PMID:10759889; EXP PMID:16823372; EXP PMID:16990277; EXP PMID:32295063; 1 more
- lsd2: is active in, HDA PMID:10759889; HDA PMID:16823372 | located in, EXP PMID:16990277; EXP PMID:32295063; IEA
- lsg1: is active in, HDA PMID:16823372 | located in, IEA
- lsk1 (P-TEFb-associated cyclin-dependent protein kinase Lsk1): is active in, IDA PMID:15537703; HDA PMID:16823372; IDA PMID:17502918; IBA | located in, IEA
- lsm3: is active in, HDA PMID:16823372 | located in, ISS; IEA
- lsm4: is active in, HDA PMID:16823372 | located in, ISS; IEA
- lsm5: is active in, HDA PMID:16823372 | located in, IEA
- lsm6: is active in, HDA PMID:16823372 | located in, IEA
- lsm7 (U6 snRNP-associated protein Lsm7): is active in, HDA PMID:16823372 | located in, IEA
- lsm8: is active in, HDA PMID:16823372 | located in, ISS; IEA
- lto1: is active in, HDA PMID:16823372 | located in, IEA
- ltv1: is active in, HDA PMID:16823372; IBA | located in, IEA
- lub1 (WD repeat protein Lub1): is active in, IDA PMID:14993272; IBA | located in, IEA
- luc7: is active in, HDA PMID:16823372 | located in, IEA
- mad1: is active in, HDA PMID:16823372 | located in, IEA
- mad3: is active in, HDA PMID:16823372; IBA | located in, EXP PMID:22660415; IEA
- mag1: is active in, HDA PMID:16823372; IBA
- mag2: is active in, HDA PMID:16823372; IDA PMID:23245849; IBA | located in, IEA
- mak16 (nuclear HMG-like acidic protein Mak16): is active in, HDA PMID:16823372 | located in, IEA
- mak5 (ATP-dependent RNA helicase Mak5): is active in, HDA PMID:16823372
- mal1: is active in, HDA PMID:16823372
- mal2: is active in, IDA PMID:8887647 | located in, IEA
- mal3: is active in, HDA PMID:16823372
- map1: is active in, HDA PMID:16823372; IBA | located in, IEA
- mas5: is active in, HDA PMID:16823372; IBA | located in, IEA
- mat1-Mi: is active in, EXP PMID:30089908 | located in, IEA
- mba1: is active in, HDA PMID:16823372
- mbf1: is active in, HDA PMID:16823372; IBA
- mbx2: is active in, HDA PMID:16823372; IDA PMID:22180499; IDA PMID:23236291; IBA | located in, IEA
- mca1: is active in, IDA (existence overlaps mitotic cell cycle phase) PMID:41984257
- mcb1 (mini-chromosome maintenance complex-binding protein mcb1): is active in, HDA PMID:16823372 | located in, IEA
- mcl1: is active in, HDA PMID:16823372; IDA (existence overlaps mitotic cell cycle phase) PMID:18493607 | located in, IEA
- mcm2: is active in, IDA PMID:10588642; IDA (existence overlaps mitotic cell cycle phase) PMID:8838655; IBA | located in, IEA
- mcm3: is active in, HDA PMID:16823372; IDA (existence overlaps mitotic cell cycle phase) PMID:9705504; IBA | located in, IEA
- mcm4: is active in, IDA PMID:10747035; IDA (existence overlaps mitotic cell cycle phase) PMID:8631307; IBA | located in, IEA
- mcm5: is active in, IDA (existence overlaps mitotic cell cycle phase) PMID:8838655; IBA | located in, IEA
- mcm6: is active in, IDA (existence overlaps mitotic cell cycle phase) PMID:10490657; IDA (existence overlaps mitotic cell cycle phase) PMID:10588642; IBA | located in, IEA
- mcm7 (DNA replication licensing factor Mcm7): is active in, IDA PMID:11606526; IBA | located in, IEA
- mcp6: is active in, HDA PMID:16823372 | located in, IEA
- mcp7: is active in, HDA PMID:16823372; IBA | located in, IEA
- mcs2: is active in, HDA PMID:16823372; IDA PMID:8467814; IBA | located in, IEA
- mcs6: is active in, HDA PMID:16823372; IBA | located in, IEA
- mdb1 (BRCT domain protein Mdb1): is active in, HDA PMID:16823372; IDA PMID:24806815; IBA | located in, EXP PMID:26160178; IEA
- mde1: located in, EXP PMID:16823372; IEA
- mde2: is active in, HDA PMID:16823372
- mde4: is active in, IDA (existence overlaps meiotic cell cycle phase; existence overlaps mitotic cell cycle phase) PMID:17627824 | located in, IEA
- med1: is active in, HDA PMID:16823372 | located in, IEA
- med10: is active in, HDA PMID:16823372 | located in, IEA
- med11: is active in, HDA PMID:16823372 | located in, IEA
- med13: is active in, HDA PMID:16823372 | located in, IEA
- med14: is active in, HDA PMID:16823372 | located in, IEA
- med15: is active in, HDA PMID:16823372 | located in, IEA
- med18: is active in, HDA PMID:16823372 | located in, IEA
- med20: is active in, HDA PMID:16823372 | located in, IEA
- med31: is active in, HDA PMID:16823372 | located in, IEA
- med7: is active in, HDA PMID:16823372 | located in, IEA
- med8: is active in, HDA PMID:16823372 | located in, IEA
- med9: is active in, HDA PMID:16823372
- mei2: is active in, IDA (existence overlaps meiotic prophase I) PMID:10648609; IDA (existence overlaps meiotic prophase I) PMID:31533287; IDA (existence overlaps meiotic S phase) PMID:31533287; IDA (existence overlaps conjugation with cellular fusion) PMID:9778252
- mei3: is active in, IDA (existence overlaps karyogamy involved in conjugation with cellular fusion) PMID:41298081
- mei4 (DNA-binding forkhead transcription factor, meiotic Mei4): is active in, HDA PMID:16823372; IDA (existence overlaps meiotic G2 phase) PMID:29123917; IBA | located in, IEA
- mek1: is active in, HDA PMID:16823372; IBA
- mes1: is active in, HDA PMID:16823372 | located in, IEA
- met14: is active in, HDA PMID:16823372 | located in, IEA
- met16: is active in, HDA PMID:16823372 | located in, IEA
- met17 (homocysteine synthase Met17): located in, EXP PMID:16823372; IEA
- met3 (cystathionine gamma-synthase): is active in, HDA PMID:16823372 | located in, IEA
- met7: is active in, HDA PMID:16823372
- meu13: is active in, IDA (existence overlaps meiotic prophase I) PMID:11447128; HDA PMID:16823372 | located in, IEA
- meu26: is active in, HDA PMID:10759889; HDA PMID:16823372 | located in, IEA
- meu32: is active in, HDA PMID:16823372 | located in, IEA
- meu6: is active in, HDA PMID:16823372
- mex67 (nucleoporin Mex67): is active in, IDA (existence overlaps single-celled organism vegetative growth phase) PMID:15840944; HDA PMID:16823372; IBA | located in, EXP PMID:14963046; IEA
- mfm2: is active in, HDA PMID:16823372
- mga2: is active in, EXP PMID:39652606; IBA
- mhf2: is active in, HDA PMID:16823372 | located in, IEA
- mid1: is active in, IDA (existence overlaps mitotic interphase) PMID:14602073; IDA (existence overlaps mitotic interphase) PMID:30853434; IDA (existence overlaps mitotic interphase) PMID:8946912; IDA (existence overlaps mitotic interphase) PMID:9852154 | located in, EXP PMID:10930468; EXP PMID:12186944; EXP PMID:19427212; EXP PMID:19474789; 1 more
- mik1: is active in, HDA PMID:16823372; IBA
- mil1 (protein Mil1): is active in, HDA PMID:16823372
- mis13: is active in, HDA PMID:16823372 | located in, IEA
- mis14: is active in, HDA PMID:16823372 | located in, IEA
- mis15: is active in, HDA PMID:16823372 | located in, IEA
- mis16: is active in, HDA PMID:16823372; IBA | located in, EXP PMID:15369671; IEA
- mis17: is active in, HDA PMID:16823372 | located in, IEA
- mis18: is active in, IBA | located in, EXP PMID:17199038; IEA
- mis3: is active in, IDA PMID:10947840; HDA PMID:16823372
- mis4: is active in, HDA PMID:16823372 | located in, IEA
- mit1 (SHREC complex ATP-dependent chromatin remodeller Mit1): is active in, HDA PMID:16823372; IBA | located in, EXP PMID:17289569; IEA
- miy1: is active in, HDA PMID:16823372
- mkt1: is active in, HDA PMID:16823372
- mlh1: is active in, HDA PMID:16823372 | located in, IEA
- mlo1: is active in, HDA PMID:16823372; IBA
- mlo2 (ubiquitin protein ligase E3 component mlo2): is active in, HDA PMID:16823372
- mlo3: is active in, IDA PMID:15990877; HDA PMID:16823372; IBA | located in, IEA
- mmd1: is active in, HDA PMID:16823372 | located in, IEA
- mmi1: is active in, HDA PMID:16823372; IDA PMID:29424342; EXP PMID:33536434 | located in, EXP PMID:16823445; IEA
- mms1: is active in, HDA PMID:16823372; IBA | located in, IEA
- mms19: is active in, HDA PMID:16823372; IDA PMID:21725325 | located in, IEA
- mms2: is active in, HDA PMID:16823372; IBA | located in, ISS; IEA
- mnh1: is active in, HDA PMID:16823372 | located in, IEA
- mob1: is active in, HDA PMID:16823372; IBA
- moc3: is active in, HDA PMID:10759889; IDA (existence overlaps single-celled organism vegetative growth phase) PMID:16273369; IDA (existence overlaps meiotic cell cycle phase) PMID:16273369; HDA PMID:16823372; 1 more | located in, IEA
- mod21: is active in, HDA PMID:16823372
- mog1: is active in, IDA PMID:11290708; HDA PMID:16823372; IBA | located in, IEA
- mpe1: is active in, HDA PMID:16823372; IBA | located in, IEA
